# LINC00641

Organism: Homo sapiens
Source: miEAA, NPInter precursor

microRNAs (2):
hsa-mir-222, hsa-mir-320a
